Organism: Homo sapiens
Source: Probes & Drugs

Targets (37):
- HTR1A (5-hydroxytryptamine receptor 1A): biochemical pActivity 5.72
- HTR2A (5-hydroxytryptamine receptor 2A): biochemical pActivity 5.85
- CHRM1 (cholinergic receptor muscarinic 1): biochemical pActivity 5.54
- HPGD (15-hydroxyprostaglandin dehydrogenase): biochemical pActivity 4.65
- GMNN (geminin DNA replication inhibitor): biochemical pActivity 4.8
- ASIC1 (acid sensing ion channel subunit 1): blocker; biochemical pActivity 5.0
- HRH1 (histamine receptor H1): biochemical pActivity 5.49
- ADRA2C (adrenoceptor alpha 2C): biochemical pActivity 5.66
- ALDH1A1 (aldehyde dehydrogenase 1 family member A1): biochemical pActivity 4.8
- CHRM3 (cholinergic receptor muscarinic 3): biochemical pActivity 5.55
- ADORA2A (adenosine A2a receptor): biochemical pActivity 5.19
- PMP22 (peripheral myelin protein 22): biochemical pActivity 4.27
- PKD2L1 (polycystin 2 like 1, transient receptor potential cation channel): blocker
- CYP1A2 (cytochrome P450 family 1 subfamily A member 2): biochemical pActivity 4.95
- SLC6A4 (solute carrier family 6 member 4): biochemical pActivity 5.72
- SCNN1B (sodium channel epithelial 1 subunit beta): blocker
- DRD2 (dopamine receptor D2): biochemical pActivity 5.12
- SCNN1G (sodium channel epithelial 1 subunit gamma): blocker
- KDM4E (lysine demethylase 4E): biochemical pActivity 4.6
- NPC1 (NPC intracellular cholesterol transporter 1): biochemical pActivity 4.59
- ADRA1A (adrenoceptor alpha 1A): biochemical pActivity 5.7
- OPRM1 (opioid receptor mu 1): biochemical pActivity 5.96
- GAA (alpha glucosidase): biochemical pActivity 4.7
- HTR3A (5-hydroxytryptamine receptor 3A): biochemical pActivity 5.66
- CYP2D6 (cytochrome P450 family 2 subfamily D member 6 (gene/pseudogene)): biochemical pActivity 5.05
- FTO (FTO alpha-ketoglutarate dependent dioxygenase): biochemical pActivity 5.55
- CHRM2 (cholinergic receptor muscarinic 2): biochemical pActivity 5.24
- ORAI1 (ORAI calcium release-activated calcium modulator 1): biochemical pActivity 5.57
- NFKB1 (nuclear factor kappa B subunit 1): biochemical pActivity 6.2
- NPSR1 (neuropeptide S receptor 1): biochemical pActivity 4.9
- SCNN1A (sodium channel epithelial 1 subunit alpha): biochemical pActivity 7.18
- MAPT (microtubule associated protein tau): biochemical pActivity 5.1
- ADORA1 (adenosine A1 receptor): biochemical pActivity 6.1
- GLA (galactosidase alpha): biochemical pActivity 4.45
- THPO (thrombopoietin): biochemical pActivity 4.9
- HIF1A (hypoxia inducible factor 1 subunit alpha): biochemical pActivity 5.1
- HSD17B10 (hydroxysteroid 17-beta dehydrogenase 10): biochemical pActivity 4.65

Compound: BENZAMIL
